Organism: Caenorhabditis elegans
Source: WormBase phenotype annotations

Genes whose perturbation gives this phenotype (6):
- lem-3 (Ankyrin repeat and LEM domain-containing protein 1 homolog): (allele) WBPaper00000565
- rad-4: (allele) WBPaper00000565
- umps-1 (Orotidine 5'-phosphate decarboxylase): (allele) WBPaper00000565
- clk-2 (Telomere length regulation protein clk-2): (allele) WBPaper00000565
- rad-9: (allele) WBPaper00000565
- rad-8 (Reticulon-4-interacting protein 1, mitochondrial): (allele) WBPaper00000565

Further genes annotated to more specific terms (53):
swm-1 prg-1 fer-6 spe-49 ife-1 che-3 vab-10 fer-1 ego-1 spe-11 R10H10.3 cgh-1 vab-3 mdt-6 him-1 C17D12.19 spe-26 spe-4 dcr-1 spe-13 spe-9 mab-23 zyg-3 daf-10 mib-1
spe-42 nhr-23 let-23 xpf-1 him-2 lin-27 spe-45 C06H2.7 acaa-2 mus-101 him-4 him-3 egl-8 eri-3 spe-8 unc-86 let-1 inpp-5K F37E3.6 him-7 him-5 sacy-1 folt-1 hmg-1.2 che-2
comp-1 him-6 him-8

Phenotype: male fertility variant
Males exhibit variations in the time of onset or duration of the fertile period owing to differences in sperm competence and/or function compared to control animals.
Identifier: WBPhenotype:0000784
Parent terms: is a fertility phenotype
Child terms with annotated genes: male fertility reduced (53)
